KEGG_RNA_DEGRADATION
Homo sapiens, MSigDB 2026.2.Hs, KEGG legacy pathways

RNA degradation. The correct processing, quality control and turnover of cellular RNA molecules are critical to many aspects in the expression of genetic information. In eukaryotes, two major pathways of mRNA decay exist and both pathways are initiated by poly(A) shortening of the mRNA. In the 5' to 3' pathway, this is followed by decapping which then permits the 5' to 3' exonucleolytic degradation of transcripts. In the 3' to 5' pathway, the exosome, a large multisubunit complex, plays a key role. The exosome exists in archaeal cells, too. In bacteria, endoribonuclease E, a key enzyme involved in RNA decay and processing, organizes a protein complex called degradosome. RNase E or R interacts with the phosphate-dependent exoribonuclease polynucleotide phosphorylase, DEAD-box helicases, and additional factors in the RNA-degrading complex.

Exact source: hsa03018

Members (59):
ENO3, SKIC2, EXOSC9, CNOT2, EXOSC2, XRN1, DCP1B, C1D, EDC3, CNOT6, MTREX, TENT4A, XRN2, CNOT6L, HSPA9, PAPOLG, C1DP2, LSM8, LSM1, CNOT10, EXOSC7, EXOSC6, LSM7, EXOSC8, DIS3,
EXOSC1, ENO1, EDC4, CNOT4, CNOT3, MPHOSPH6, LSM2, PNPT1, EXOSC5, LSM6, SKIC8, SKIC3, DCP1A, LSM5, ZCCHC7, EXOSC3, EXOSC10, DCP2, CNOT8, C1DP3, EXOSC4, HSPD1, DCPS, LSM3, LSM4,
PAPOLA, PARN, PATL1, DDX6, CNOT9, PAPOLB, CNOT1, ENO2, CNOT7
